Organism: Homo sapiens
Source: Harmonizome dataset COMPARTMENTS Text-mining Protein Localization Evidence Scores
Set type: cellular component
Association: protein-cellular component associations from automated text-mining of biomedical literature
Measurement: association by text-mining

Genes (26):
BPTF, ING5, UHRF1, WASH7P, WASH6P, WASHC1, BRWD1, RBBP4, SMARCA1, SMARCA5, SLBP, NFE2, CENPS, ID1, CNTLN, EZH2, NOTCH1, WAS, MYB, KAT5, SMARCA2, SPTB, RB1, SMARCA4, TOP1,
DNAH8

Set: nurf complex
An ISWI complex that contains an ATPase subunit of the ISWI family (SNF2L in mammals), a NURF301 homolog (BPTF in humans), and additional subunits, though the composition of these additional subunits varies slightly with species. NURF is involved in regulation of transcription from TRNA polymerase II promoters. (Gene Ontology, GO_0016589)
